Postaxial polysyndactyly of foot
Homo sapiens, Human Phenotype Ontology gene annotations

Combined syndactyly and polydactyly of the foot on the lateral side (i.e., on the side of the little toe).

Identifier: HP:0005817
Parent terms: is a Postaxial foot polydactyly

Genes with this phenotype in their diseases (2):
- DDX59 (DEAD-box helicase 59): Orofaciodigital syndrome type 5 (ORPHA:2919, occasional)
- NEK1 (NIMA related kinase 1): short-rib thoracic dysplasia 6 with or without polydactyly (OMIM:263520)
